Organism: Drosophila melanogaster
Source: Gene Ontology annotations
Aspect: molecular function
Evidence codes: IEA electronic annotation; IPI physical interaction

Genes annotated directly (1):
- Crz: enables, IPI with CrzR PMID:14555656; IEA

GO term: corazonin receptor binding
Binding to a corazonin receptor.
Identifier: GO:0071858
Parent terms: is a neuropeptide receptor binding
